Organism: Homo sapiens
Source: Enrichr library Rummagene kinases
Set type: gene sets mined from supplementary tables of open-access papers
Resource: https://rummagene.com/

Genes (140):
SMPX, FABP2, SPP1, BMPR1B, LIN28A, FOXP3, TTLL2, CHI3L1, IGLL5, CCR7, CXCR5, ACTL6B, SAA2, ENPP2, STC2, ETV1, ADAM12, SCN9A, CCL20, TDO2, RIBC2, IGLL1, MLC1, CH25H, CSTA,
SLC12A8, SLAMF7, CXCL5, AQP7B, SPACA1, VEGFC, CXCL6, AQP9, KRT81, UBQLN3, CTRB1, SLC7A11, EPAS1, GDF5, DDIT4, CTH, OR10H3, NFKBIL1, GRPR, GALK1, P2RX3, ZNRF4, MRAS, TCIM, PIK3CG,
CA3, PCK2, FAP, AMELY, INHBE, UNC13A, TBL1Y, NOD2, PRDM1, DLX6, SAA1, MINDY3, FMO1, ASNS, AQP7, MT2A, FAM110D, PYGB, CLSPN, FBXL8, THAP3, PSAT1, SLC6A9, CCNK, FLVCR2,
PNOC, CBS, B3GALT4, EREG, LMX1B, BST1, GRM1, ANGPT2, TRIB3, TFEC, BDKRB2, CATSPERG, LYL1, CARD9, ARHGAP4, TREM1, FJX1, MTHFD2, OR10H4, HLA-DMB, BEGAIN, CTRB2, OLFML3, RRAS, CEBPG,
AMELX, ENTPD3, ZNF639, VSTM4, CCL19, FGF21, DECR2, STMN2, TBL1X, MPO, GDF15, TBX2, SLC1A5, KYNU, RBM17, ANGPTL4, SLC7A5, IL6, CA2, MT1X, VEGFA, AIF1, SLC1A3, CFTR, DMP1,
GNAT2, CRYGA, CHST8, ADAM28, PDZD7, SCN1A, AQP7P3, NNAT, XBP1, LTC4S, NTRK1, CHAC1, STEAP4, IL1R2, GNA15

Gene list: PMC8519939-41525 2021 248 MOESM5 ESM.xlsx-ALK DN V1 UP-Ensemble Gene ID ALK
Study: PMC8519939
